Organism: Homo sapiens
Source: ChEA3 tissue library, lung
Content: genes co-expressed with the factor in samples of this tissue

Co-expressed genes (300):
PCNAP4, AC006070.12, DGAT2L7P, RP11-669M2.2, IFNA12P, BSPH1, RP11-748L13.7, RP11-5O23.1, OR5AL2P, RFKP2, OR4C12, RP11-294C11.9, KRTAP10-8, AF238380.8, ICE2P1, TRIM64FP, AC009518.3, CTD-3107M8.1, RP5-1033H2.1, SIGLEC31P, RAB28P4, DEFT1P, ARL2BPP1, GEMIN2P1, MTND5P40,
TAAR5, IGHVIII-20-2, RP11-747H12.3, KRTAP10-1, AC104698.2, AC002523.1, RP3-358H7.1, RPL7L1P8, RP6-166C19.22, RP11-524L6.4, RPL22P18, RP1-196A12.1, RP11-467J12.2, CTD-2267D19.7, RP11-312A15.1, RP11-1109M24.12, IGHVII-74-1, RP11-321E2.12, AC007559.1, UGT2A3P7, SSR1P1, AC009518.2, AC064853.3, RPSAP13, RP1-50A13.1,
RP11-295P22.4, BORCS8P1, RP11-1396O13.14, RP11-415H23.4, ECM1P1, RP11-109G23.1, RP11-810P12.6, RP3-477O4.5, OPN5, RP11-212D3.2, TARDBPP1, RP11-63K6.5, GU182357.5, RPL26P20, PRDX2P2, DEFA8P, RPSAP42, RP4-792G4.3, RP11-758G22.1, ZNF33CP, UBE3AP2, RPL23AP12, PRAMEF18, BNIP3P30, MAP1LC3BP1,
FAM204CP, HCN2, ME2P1, PRMT5P1, TNP1, RP11-96C23.12, RPSAP70, RP11-278J20.2, CCND3P2, OSTCP6, RP11-795A2.3, DEFA3, DEFA4, OR5BL1P, RP3-364H10.1, SLC9B1P3, OR10T2, RFPL4AL1, AC024082.3, RP11-211N8.6, APOL5, RP11-111F5.6, RP1-315G1.1, NECAB2, TENT5D,
HAVCR1, OR4A17P, RP11-68D16.1, BCO1, SCARB1, C9orf57, METTL21C, RP11-170L3.7, GNPATP, CUBNP3, DEFA1, DEFA1B, RP1-321E8.4, NQO1, CFHR2, BNIP3P36, TRIM42, RP11-428O23.1, RP11-101E5.2, RAB41, RP11-756P10.1, RPSAP73, DNAJC22, RHPN2, NTAN1P3,
PGD, TULP3P1, NALF2, BANF2, TSKU, RP5-862P8.2, RSPO3, RP11-706O15.8, OR10AD1, PSMC1P10, NOTCH2P1, GLDC, UBE2V2P3, PPP2R2C, OR2M1P, TRIM16, GABRB3, RP11-206P5.1, PRNT, MMP24, FADS2B, NDUFB8P1, AKR1B10, SRXN1, OR4C50P,
PLCD3, JADE3, GCNT3, TLCD4, RPL23AP71, DNMT3B, RP11-211A18.2, NLN, APLP1, RPS27P22, RP11-486O13.5, SRC, BNIP3P26, RP11-498E11.2, UGDH, RP11-574K11.27, TRIML2, MYLKP1, NLRP9, DSG4, ALDH1A1, RBM48P1, HSPA8P16, LGR4, AC138517.4,
GSR, KIF3C, RPL23AP67, FBXO17, OCSTAMP, RP11-501C14.7, CCDC63, RPL7P39, PNPT1P2, TRIM16L, B4GALNT1, CENPV, C2orf69P1, AKR1C3, ABCB6, FAM81A, METTL15P3, GABRA5, C11orf86, ZNF280A, RP11-548N1.1, VN1R93P, PRSS54, RPEP4, CNNM1,
NEIL3, GINS1, SGK2, RPL29P30, RP11-35N6.6, HBM, PHKA1, GOLGA8T, RP11-397E7.4, AGXT2, KCTD15, RPL5P16, PIGCP1, DARS2, MS4A3, NIPA1, RP4-614C10.4, CTD-3066C23.1, RP11-571E6.4, WDR88, ADD2, OR10J2P, NR0B1, RP11-496I2.5, RP11-793H13.12,
C2orf72, PRAME, ATP5MFP6, ARHGAP11A, MTND5P29, G6PD, CNTN1, PFKP, YWHAG, HACD3, NRCAM, RAB10, SLC7A5, SPMIP2, UBA2, RP11-430C7.2, OR7E122P, RBM22P12, RP11-428P16.3, TRIM6, CMIP, KPNB1, BAAT, CA1, SLC35F3,
AC009474.1, AMIGO2, RP11-356M20.1, SIGLECL1, TWNK, DIS3L, URI1, KIF11, TMOD3, OR7E22P, RP11-415I12.2, MAPK6, RTN4RL2, KRT12, RP11-317F20.2, MYO1E, SCML2, ANO5, OR7E108P, IGF2BP1, NCAPGP1, CRIP3, GPX2, ARSL, VN1R9P,
USH1C, MID1, MISP, SLC10A4, PRC1, ACLY, OR7E41P, KIF23, SLC35G1, TKT, CPLX2, RP11-710M11.1, HNRNPCP8, F13B, SLC2A7, DEFB108B, MNX1, CSGALNACT1, ARL6IP1P2, F2RL1, ATP2A2, HSPA4, ST13P3, DPY19L1, LHX8

Transcription factor: HOXA13 (homeobox A13)
